STIP1
Homo sapiens, Enrichr library BioPlex 2017

Set type: proteins that physically interact with the named protein or belong to its complex
Resource: http://bioplex.hms.harvard.edu/

Genes (18):
KLHL34 HSP90AB3P HAO2 CCDC117 CAPN5 PNPLA5 UBE3D TAF6L HSP90AA4P CFAP52 HSP90AA5P ABHD15 HSP90AB1 HSP90AB4P HSP90AA1 TRIML2 NOX5 DNAI2
